Set: EPHB4
Species: Homo sapiens
Database: Harmonizome dataset Pathway Commons Protein-Protein Interactions
Description: EPH receptor B4. Ephrin receptors and their ligands, the ephrins, mediate numerous developmental processes, particularly in the nervous system. Based on their structures and sequence relationships, ephrins are divided into the ephrin-A (EFNA) class, which are anchored to the membrane by a glycosylphosphatidylinositol linkage, and the ephrin-B (EFNB) class, which are transmembrane proteins. The Eph family of receptors are divided into 2 groups based on the similarity of their extracellular domain sequences and their affinities for binding ephrin-A and ephrin-B ligands. Ephrin receptors make up the largest subgroup of the receptor tyrosine kinase (RTK) family. The protein encoded by this gene binds to ephrin-B2 and plays an essential role in vascular development. [provided by RefSeq, Jul 2008] (NCBI Entrez Gene Database, 2050)
Link: http://www.ncbi.nlm.nih.gov/gene/2050
Set type: interacting protein
Association: protein-protein associations from low-throughput or high-throughput protein-protein interaction data
Measurement: association by data aggregation

Genes (324):
AAK1 ABL1 ABL2 ACAD11 ACOX3 ACTB ACTN4 ACVR1 ACVR1B ACVR2A ACVR2B ADAM28 ADCK1 ADK AFF4 AHRR ALDOA ALK ALPK3 ANAPC5 ANAPC7 ANP32A ANXA2 AP2A1 AP2B1
AP2M1 APH1A APH1B APP ARAF ATAD3B ATF2 ATM ATP2A2 ATP5F1A ATP5F1B ATP5F1C ATR ATXN10 AURKA AURKB AXL AZI2 BCAR1 BCAR3 BCR BLK BMP2K BMPR1A BRAF
BRD3 BRD4 BTK C2CD5 CAD CAMK2A CAMK2B CAMK2D CAMK2G CAMKK2 CAV1 CBL CBLB CCNH CDC42 CDCP1 CDK1 CDK12 CDK13 CDK2 CDK3 CDK5 CDK7 CDK9 CKAP4
CLK1 COQ8A CSE1L CSK CSNK1A1 CSNK1A1L CSNK1D CSNK1E CSNK1G1 CSNK1G2 CSNK1G3 CSNK2A1 CSNK2A2 CSNK2B CTNNA1 CTNND1 DCK DCTPP1 DDR1 DNAJA1 DNAJA2 DNAJA3 DOK1 DOK2 DVL1
DVL2 DVL3 DYRK1A EEF1A1 EFNB1 EFNB2 EFNB3 EGFR EIF2AK1 EIF2AK4 EIF2B3 EIF3J ELAVL1 EPHA2 EPHA5 EPHA7 EPHB1 EPHB2 EPHB3 EPHB6 ERBB2 FASTKD4 FER FES FGFR1
FGR FHL2 FRK FRYL FYN G3BP1 GAK GAPVD1 GFPT1 GIT1 GRAMD1A GRB2 GRIN1 GRIN2B GSK3A GSK3B H1-4 H2BC7 HCK HIPK1 HNRNPF HNRNPH1 HNRNPK HNRNPU HRNR
HSP90AB1 HSPA1B HSPA5 HSPA8 HSPA9 HSPB1 HSPD1 IGF1R IKBKE INPPL1 INSR IRAK1 JAK1 JAK2 JUN KIT KPNB1 KRT1 KRT14 KRT17 KRT5 KRT6A LIMK1 LIMK2 LRRC59
LSM14A LYN MAP2K2 MAP3K1 MAP3K11 MAP3K2 MAP3K3 MAP3K4 MAP4K2 MAP4K3 MAP4K5 MAPK1 MAPK10 MAPK14 MAPK15 MAPK3 MAPK6 MAPK8 MAPK9 MARK1 MARK2 MARK3 MARK4 MELK MERTK
MLLT1 MMP2 MMP9 MNAT1 MST1R MTOR MYL12A NCK2 NCSTN NEK11 NEK9 NLK NQO2 NTRK1 NUAK1 PAK1 PAK2 PAK3 PAK4 PDE4A PDHA1 PDK3 PDPK1 PEX19 PHKG2
PIK3C2A PIK3CA PIK3R1 PIP4K2A PIP4K2B PIP4K2C PIP5K1A PIP5K1B PIP5K1C PKM PKMYT1 PKN1 PKN3 PKP2 PLK1 PLK4 PRKAA1 PRKAB1 PRKAB2 PRKCA PRKCB PRKCD PRKCG PRKCQ PRKD2
PRKDC PSEN2 PSENEN PTEN PTK2 PTK2B PTK6 PTPN18 PXN RAC1 RIPK2 ROCK2 RPS6KA1 RPS6KA2 RPS6KA3 RPS6KA4 RPS6KA6 S100A11 SACK1A SDC2 SDC3 SEC16A SFN SGK1 SHC1
SIK2 SIK3 SLC25A3 SLC25A5 SLC3A2 SLK SPEG SRC SRRM2 SSB STAT3 STK16 STK4 SYK TANK TAOK1 TAOK3 TBK1 TBKBP1 TEC TESK2 TGFBR1 TIAM1 TMEM94 TMX1
TNFRSF14 TNIK TNK1 TNK2 TRAF2 TRIM28 TRIM29 TTN TUBA1A TUBA1B TUBB TXN TYK2 UBB UBC ULK3 VAV2 VAV3 WEE1 XPOT YES1 YWHAE YWHAQ YWHAZ
